# Ccnd1

Organism: Mus musculus
Source: miEAA, miRTarBase mature

microRNAs (17):
mmu-miR-129-5p, mmu-miR-449a-5p, mmu-miR-302a-3p, mmu-miR-15a-5p, mmu-miR-499-5p, mmu-miR-122-5p, mmu-miR-362-3p, mmu-miR-692, mmu-miR-34a-5p, mmu-miR-195a-5p, mmu-miR-208b-3p, mmu-let-7b-5p, mmu-miR-1897-5p, mmu-miR-329-3p, mmu-miR-758-3p, mmu-miR-16-5p, mmu-miR-208a-3p
